Organism: Homo sapiens
Source: ChEA3 tissue library, other lower GI
Content: genes co-expressed with the factor in samples of this tissue

Co-expressed genes (300):
LSM2, HCFC1R1, NTMT1, ATOX1, NPM3, CUEDC2, ISOC2, STX8, ERCC1, TMED1, SEC61B, LSM10, BCKDHA, GET3, C12orf57, SNAPC2, COPS9, BABAM1, NHP2, BAD, DPM2, LAMTOR1, DNAJC4, SUPT4H1, CUTA,
RP11-196G11.1, MRPS6, DCTN3, VMA22, YIF1A, WDR83OS, FUNDC2, ATP5PO, POLR2F, ARL2, RPL26L1, HSD17B10, PSMB6, JOSD2, RPL18, MRPS11, DNAJC30, NME1, AP2S1, COX6C, FIS1, NUDT1, TMSB4XP4, AC012314.1, AC012314.2,
AC012314.3, AC012314.4, AC012314.5, AC012314.6, PRAF2, LAMTOR4, RPS15A, ECSIT, G6PC3, SNRPD2, PAM16, RNF25, ZMAT5, MRPL17, DDAH2, RABAC1, UBXN1, PIN1, BTF3, IFITM2, RAB24, NPRL2, POP5, TIMM13, SELENOM,
TOMM7, DRAP1, USE1, UQCRH, COMMD6, NBDY, RPP25L, TXN2, CHCHD6, TMEM11, MRPS24, TMEM256-PLSCR3, MRPL22, POLR2G, HIGD2A, RPS29, CCDC51, ATP6V1F, RPS17, SELENOH, IFI27L2, RNASEH2C, MRPS18B, NDUFAF2, ITPA,
TOMM6, MANBAL, PSMB5, FDX2, SNHG32, DNAJC19, BEX3, DMAC1, PARK7, RPS23, BLVRB, STOML2, COX7A1, FLYWCH2, NDUFB2, RNASEK, CDK5, NOB1, COA4, LAGE3, TMEM14A, NDUFB7, FIBP, UXT, NDUFA11,
TRAPPC1, NDUFA8, PPIH, FAM32A, MPV17, MRPL40, NUDT5, UQCC2, SCAND1, ANAPC11, POP7, MLST8, SPCS1, NDUFB11, HAX1, MRPL58, CCS, NEDD8, RNF7, DGUOK, CKLF, CCDC124, LDOC1, SNRPB2, NDUFA6,
MRPL43, NDUFS3, COMMD3-BMI1, CAVIN3, B3GAT3, CZIB, RPS13, MRPL27, PEMT, RPS5, STX10, MRPL34, SNX17, MED10, NDUFA12, EIF3K, PSMB7, NDUFAF3, PFDN5, RPS12, NSMCE1, NTHL1, URM1, MYG1, ZNF428,
NDUFB6, COXFA4, SF3B6, CTC-487M23.8, TMEM9, COMMD1, LSM7, TSSC4, RHOG, TIMM8B, C14orf119, VAMP5, NOSIP, NUBP2, ELOF1, PRDX4, SWI5, ISG15, NKIRAS2, MRPL51, NPC2, ATRAID, APRT, FMC1, TIMM22,
PNKD, SNRPD3, PTRHD1, MRPS14, SNRPD1, BACC1, COX8A, CHCHD1, ALKBH2, UBA52, METTL1, FKBP11, MRPL2, PSME1, REX1BD, ESS2, EMC6, NAXE, NUTF2, HDDC2, SNRPB, IFITM1, DAD1, DDA1, ATP5MC1,
NAA38, PHF5A, RANGRF, COPS6, PRDX2, GPR137, TMEM161A, TMEM256, VPS72, HAGHL, TEX264, MRTO4, TRAPPC2L, RPL30, CCDC167, UQCC3, RTL8A, ZNF593, MRPL24, POLR2L, EIF3G, SSR2, IDH3G, UBL7, MRPS21,
RPLP1, RARRES2, EXOSC7, TRAPPC3, MRPL48, JAGN1, RPUSD3, R3HCC1, SIVA1, NABP2, BOLA2, MRPL53, SNRPE, NDUFA13, MICOS13, RPL29, CCDC59, MRPS12, RNF181, SPAG7, AIP, NME2, ARL3, WBP1, MRPL11,
CSNK2B, BUD31, TADA3, LAMTOR2, NDUFB8, RPL35A, AIMP2, MAGOH, IFITM3, NUDT16L1, COX14, PSMD9, SIL1, PDRG1, RNH1, SNRPC, TOMM5, CIAO2B, POLR3GL, RPL19, A1BG, PHPT1, THAP7, HTRA2, RBM4

Transcription factor: THAP8 (THAP domain containing 8)
